CDC42BPA
Homo sapiens, Harmonizome dataset NURSA Protein-Protein Interactions

CDC42 binding protein kinase alpha (DMPK-like). The protein encoded by this gene is a member of the Serine/Threonine protein kinase family. This kinase contains multiple functional domains. Its kinase domain is highly similar to that of the myotonic dystrophy protein kinase (DMPK). This kinase also contains a Rac interactive binding (CRIB) domain, and has been shown to bind CDC42. It may function as a CDC42 downstream effector mediating CDC42 induced peripheral actin formation, and promoting cytoskeletal reorganization. Multiple alternatively spliced transcript variants have been described, and the full-length nature of two of them has been reported. [provided by RefSeq, Jul 2008] (NCBI Entrez Gene Database, 8476)

Link: http://www.ncbi.nlm.nih.gov/gene/8476
Set type: interacting protein
Association: protein-protein associations by co-occurrence of proteins in complexes recovered using IP-MS
Measurement: protein complex by immuno-precipitation followed by mass spectrometry

Genes (6):
- CDC23 (cell division cycle 23)
- ACTR1A (actin related protein 1A)
- VCP (valosin containing protein)
- RPRD1A (regulation of nuclear pre-mRNA domain containing 1A)
- STAP2 (signal transducing adaptor family member 2)
- SHMT1 (serine hydroxymethyltransferase 1)
